PIK3CG (phosphatidylinositol-4,5-bisphosphate 3-kinase catalytic subunit gamma)
Homo sapiens, KEA3, HIPPIE library

Content: binding partners from HIPPIE

Interacting proteins (90):
AKT1, AKT2, AKT3, AMPH, BCR, BECN1, CD19, CD28, CD37, CSF1R, CSF2RB, DNM1, DNM1L, EPHA8, ERAS, ERBB2, ERBB3, ERBB4, FGR, FLT4, GAB1, GABARAPL1, GNB3, GNG11, GNG13,
GNG2, GNGT1, GNGT2, GRB2, GRK2, GSN, HCK, HCST, IGF1R, IL3RA, IL6ST, INPP5E, JAK1, JAK3, KDR, KIT, KRAS, LAT, LYN, MET, MRAS, NGFR, NOTCH1, NRAS, NTRK1,
OCRL, PDE3B, PDE4D, PDK1, PDPK1, PHF11, PIK3CB, PIK3CD, PIK3CG, PIK3R5, PIP4K2A, PIP5K1A, PIP5K1B, PLCB1, PLCB4, PLCD1, PLCD3, PLCD4, PLCG1, PRKAA2, PRKCB, PRKCI, PRMT7, PTK2, PTPN11,
RARA, RRAS, SEC14L2, SET, SMPD2, SRC, SYK, SYNJ2, TIAM1, TPM2, USP45, UTRN, VAV2, VCAM1, ZNF282
